Organism: Homo sapiens
Source: Gene Ontology annotations
Aspect: biological process
Evidence codes: IBA biological aspect of ancestor; IDA direct assay

Genes annotated directly (2):
- ALKAL2 (ALK and LTK ligand 2): involved in, IDA PMID:26418745; IBA
- ALKAL1 (ALK and LTK ligand 1): involved in, IDA PMID:26418745; IBA

GO term: positive regulation of ERK5 cascade
Any process that activates or increases the frequency, rate or extent of signal transduction mediated by the ERK5 cascade.
Identifier: GO:0070378
Synonyms: positive regulation of BMK cascade; positive regulation of BMK signaling pathway; positive regulation of BMK signalling pathway; positive regulation of BMK1 cascade; positive regulation of ERK5 signaling pathway; positive regulation of MAPK7 cascade
Parent terms: is a positive regulation of MAPK cascade; is a regulation of ERK5 cascade
Regulates: positively regulates ERK5 cascade
